Disease: Gaucher's disease type IIIC
Species: Caenorhabditis elegans
Database: Alliance of Genome Resources disease annotations
Description: A Gaucher's disease type III characterized by additional presence of cardiovascular calcifications that has material basis in homozygosity for an asp409-to-his (D409H) mutation in the GBA1 gene on chromosome 1q22.
Identifier: DOID:0112250
Synonyms: cardiovascular Gaucher disease; Gaucher disease-ophthalmoplegia-cardiovascular calcification syndrome; Gaucher disease type 3C; Gaucher disease type IIIc; Gaucher-like disease; GD3C
Parent terms: is a Gaucher's disease type III
Evidence codes: IEA electronic annotation

Associated genes (4):
- gba-3 (Putative glucosylceramidase 3): implicated via orthology, IEA based on GBA1 (Hsa)
- gba-1 (Putative glucosylceramidase 1): implicated via orthology, IEA based on GBA1 (Hsa)
- gba-2 (Putative glucosylceramidase 2): implicated via orthology, IEA based on GBA1 (Hsa)
- gba-4 (Putative glucosylceramidase 4): implicated via orthology, IEA based on GBA1 (Hsa)
